adult dorsal fan-shaped body tangential neuron
Drosophila melanogaster, Alliance of Genome Resources curated wild-type expression

Any fan-shaped body tangential neuron that arborizes across a dorsal layer (6-9) of the fan-shaped body. Some of these neurons are involved in sleep regulation (Donlea et al., 2011; Donlea et al., 2014; Qian et al., 2017; Ni et al., 2019).

Identifier: FBbt:00049537
Synonyms: adult dFB neuron
Parent terms: is a fan-shaped body tangential neuron
Child terms with annotated genes: adult lateral fan-shaped body tangential-protocerebrum neuron ExFl2 (2); adult fan-shaped body layer 6 tangential neuron (2); adult fan-shaped body layer 7 tangential neuron (2); dFB neuron of the dopaminergic PPL1 cluster (2)

Genes expressed here (1):
- AstA-R1 (Allatostatin A receptor 1): (adult stage, in situ reporter) PMID:30719975

Further genes annotated to more specific terms (2):
- cv-c (crossveinless c)
- ple (pale)
